Organism: Homo sapiens
Source: Enrichr library lncHUB lncRNA Co-Expression
Set type: genes whose expression correlates most with the named gene across public RNA-seq samples
Resource: https://amp.pharm.mssm.edu/lnchub/

Genes (100):
- APC2 (APC regulator of Wnt signaling pathway 2)
- FXYD6 (FXYD domain containing ion transport regulator 6)
- BAALC (BAALC binder of MAP3K1 and KLF4)
- CSPG5 (chondroitin sulfate proteoglycan 5)
- SMIM45 (small integral membrane protein 45)
- NIM1K (NIM1 serine/threonine protein kinase)
- TMPRSS5 (transmembrane serine protease 5)
- GDAP1L1 (ganglioside induced differentiation associated protein 1 like 1)
- PCDHGB7 (protocadherin gamma subfamily B, 7)
- ASIC1 (acid sensing ion channel subunit 1)
- SHISA4 (shisa family member 4)
- PCDHGB5 (protocadherin gamma subfamily B, 5)
- KCNIP1 (potassium voltage-gated channel interacting protein 1)
- PCDHGC5 (protocadherin gamma subfamily C, 5)
- SYT11 (synaptotagmin 11)
- PCDHGB2 (protocadherin gamma subfamily B, 2)
- RFX4 (regulatory factor X4)
- HEPACAM (hepatic and glial cell adhesion molecule)
- PURG (purine rich element binding protein G)
- PCDHGA8 (protocadherin gamma subfamily A, 8)
- FMN2 (formin 2)
- PLEKHB1 (pleckstrin homology domain containing B1)
- SERP2 (stress associated endoplasmic reticulum protein family member 2)
- RFTN2 (raftlin family member 2)
- GRIA1 (glutamate ionotropic receptor AMPA type subunit 1)
- PCDHGA9 (protocadherin gamma subfamily A, 9)
- RAB41 (RAB41, member RAS oncogene family)
- SCD5 (stearoyl-CoA desaturase 5)
- PCDHGB1 (protocadherin gamma subfamily B, 1)
- DCLK2 (doublecortin like kinase 2)
- LHFPL4 (LHFPL tetraspan subfamily member 4)
- PCDHGA2 (protocadherin gamma subfamily A, 2)
- FEZ1 (fasciculation and elongation protein zeta 1)
- GFAP (glial fibrillary acidic protein)
- GRIK4 (glutamate ionotropic receptor kainate type subunit 4)
- CERS1 (ceramide synthase 1)
- ATAT1 (alpha tubulin acetyltransferase 1)
- BTBD17 (BTB domain containing 17)
- TUBB2B (tubulin beta 2B class IIb)
- GABARAPL2 (GABA type A receptor associated protein like 2)
- ENHO (energy homeostasis associated)
- TSPAN7 (tetraspanin 7)
- ZDHHC22 (zDHHC palmitoyltransferase 22)
- GPM6A (glycoprotein M6A)
- PCDHGA1 (protocadherin gamma subfamily A, 1)
- HEPN1 (hepatocellular carcinoma, down-regulated 1)
- PCDHGB4 (protocadherin gamma subfamily B, 4)
- TSC22D4 (TSC22 domain family member 4)
- PCDHGA11 (protocadherin gamma subfamily A, 11)
- INSYN1 (inhibitory synaptic factor 1)
- CACNG7 (calcium voltage-gated channel auxiliary subunit gamma 7)
- PCDHGC3 (protocadherin gamma subfamily C, 3)
- PCDHGA7 (protocadherin gamma subfamily A, 7)
- HEY1 (hes related family bHLH transcription factor with YRPW motif 1)
- DTNA (dystrobrevin alpha)
- GPM6B (glycoprotein M6B)
- PCDHGB6 (protocadherin gamma subfamily B, 6)
- SLAIN1 (SLAIN family member 1)
- PCDHGA3 (protocadherin gamma subfamily A, 3)
- PCDHGB3 (protocadherin gamma subfamily B, 3)
- GDF1 (growth differentiation factor 1)
- NLGN3 (neuroligin 3)
- MTSS2 (MTSS I-BAR domain containing 2)
- PCDHGC4 (protocadherin gamma subfamily C, 4)
- POU6F1 (POU class 6 homeobox 1)
- CMTM5 (CKLF like MARVEL transmembrane domain containing 5)
- PCDHGA5 (protocadherin gamma subfamily A, 5)
- GPR37L1 (G protein-coupled receptor 37 like 1)
- PCDHGA4 (protocadherin gamma subfamily A, 4)
- RND2 (Rho family GTPase 2)
- RASSF2 (Ras association domain family member 2)
- PHYHIPL (phytanoyl-CoA 2-hydroxylase interacting protein like)
- ASIC4 (acid sensing ion channel subunit family member 4)
- DNAJC18 (DnaJ heat shock protein family (Hsp40) member C18)
- NRXN2 (neurexin 2)
- SLC35F1 (solute carrier family 35 member F1)
- BCAN (brevican)
- METRN (meteorin, glial cell differentiation regulator)
- APBA2 (amyloid beta precursor protein binding family A member 2)
- LRRTM3 (leucine rich repeat transmembrane neuronal 3)
- DNER (delta/notch like EGF repeat containing)
- EVI5L (ecotropic viral integration site 5 like)
- SCRG1 (stimulator of chondrogenesis 1)
- ALDOC (aldolase, fructose-bisphosphate C)
- TRIM9 (tripartite motif containing 9)
- GPR162 (G protein-coupled receptor 162)
- PCDHGA6 (protocadherin gamma subfamily A, 6)
- OLIG1 (oligodendrocyte transcription factor 1)
- SRI (sorcin)
- VXN (vexin)
- PPP2R2B (protein phosphatase 2 regulatory subunit Bbeta)
- MIR9-1HG (MIR9-1 host gene)
- PMP2 (peripheral myelin protein 2)
- FAM181B (family with sequence similarity 181 member B)
- MT3 (metallothionein 3)
- PCDHGA10 (protocadherin gamma subfamily A, 10)
- PCDHGA12 (protocadherin gamma subfamily A, 12)
- SCHIP1 (schwannomin interacting protein 1)
- KCNJ10 (potassium inwardly rectifying channel subfamily J member 10)
- ATP1B2 (ATPase Na+/K+ transporting subunit beta 2)

Set: BAALC-AS2
